Factor: FOXQ1 (forkhead box Q1)
Species: Homo sapiens
Database: GTRD 20.06
Method: at least one ChIP-seq meta-cluster of the factor in the promoter, -1000 to +100 bp from the transcription start site

Bound genes (45):
- AC015849.2
- AC024941.1
- AC087388.1
- AL451085.1
- ANKMY2 (ankyrin repeat and MYND domain containing 2)
- ANKRD13A (ankyrin repeat domain 13A)
- AP005329.3
- ARPC4 (actin related protein 2/3 complex subunit 4)
- ARPC4-TTLL3 (ARPC4-TTLL3 readthrough)
- BCCIP (BRCA2 and CDKN1A interacting protein)
- BCL6 (BCL6 transcription repressor)
- BZW2 (basic leucine zipper and W2 domains 2)
- COMMD6 (COMM domain containing 6)
- CPSF2 (cleavage and polyadenylation specific factor 2)
- DNAAF3 (dynein axonemal assembly factor 3)
- EED (embryonic ectoderm development)
- EIF3B (eukaryotic translation initiation factor 3 subunit B)
- ENSG00000120709
- ENSG00000280426
- HEXIM1 (HEXIM P-TEFb complex subunit 1)
- HYAL2 (hyaluronidase 2)
- KCNIP2-AS1 (KCNIP2 antisense RNA 1)
- LOC124904795 (small nucleolar RNA U13)
- MRPL46 (mitochondrial ribosomal protein L46)
- MRPS11 (mitochondrial ribosomal protein S11)
- MYL12A (myosin light chain 12A)
- NDUFB1 (NADH:ubiquinone oxidoreductase subunit B1)
- NOCT (nocturnin)
- OGA (O-GlcNAcase)
- PAFAH1B3 (platelet activating factor acetylhydrolase 1b catalytic subunit 3)
- PMVK (phosphomevalonate kinase)
- POLR1G (RNA polymerase I subunit G)
- PPP1R13L (protein phosphatase 1 regulatory subunit 13 like)
- PRKCI (protein kinase C iota)
- SIRT4 (sirtuin 4)
- SMC3 (structural maintenance of chromosomes 3)
- SNX8 (sorting nexin 8)
- STK35 (serine/threonine kinase 35)
- SYVN1 (synoviolin 1)
- TADA3 (transcriptional adaptor 3)
- TAF15 (TATA-box binding protein associated factor 15)
- UQCRC2 (ubiquinol-cytochrome c reductase core protein 2)
- UROS (uroporphyrinogen III synthase)
- WASF2 (WASP family member 2)
- WRAP53 (WD repeat containing antisense to TP53)
